# PMC3607232-mmc1.xls-MLLN AF4 H3K79me2 RS411-MLL AF4 H3K79me2 RS411 KMT2A

Organism: Homo sapiens
Source: Enrichr library Rummagene transcription factors
Set type: gene sets mined from supplementary tables of open-access papers
Resource: https://rummagene.com/

Genes (562):
BCAT1, CELF2, RAG1, MOB4, IKZF1, DDHD1, ATP1B3, ARHGEF7, PRDX1, CTAGE1, APPL1, LRRC8C, NSMAF, FRMD4B, BLK, GNG5, CASD1, TAPT1, GNAQ, LUC7L2, ZNF143, BMP2K, NIPBL, GNB4, PCMTD1,
NAP1L4, ZEB2, AAK1, GNG5B, TWF1, ZNRF1, LEF1, TBC1D31, ANAPC10, NAA16, CHORDC1, RAD21, CHIC2, KBTBD3, EIF3E, ATP6V0D1, KCTD20, TRA2B, SLC38A1, PEX1, SRI, ANP32E, GGPS1, ZNF398, GDI2,
ADAM10, IFT80, FAM120A, AKAP9, NNT, PLCL2, QSER1, ARPP19, RSBN1L, AKIRIN2, SLAIN1, UCHL5, VEZT, PRKAA1, RNASEH2B, ENDOD1, MBLAC2, SOS1, MLH1, FAIM, LNP1, PRIMPOL, BCLAF1, HOXA9, CAPZA1,
PARP8, BCL6, UBXN7, ABHD15, YBX3, SMCHD1, MAN1A2, PLCB1, CASP3, ANXA2R, CTSC, MKLN1, TARBP1, PAK2, CXCR4, TIA1, ECHDC1, TNPO1, TNFSF4, RAB33B, FLI1, KPNA3, RNF125, DBF4, STT3B,
GREM1, FBXO33, CEPT1, SKP2, SRSF8, SIAH2, PPM1B, ABRACL, ANKIB1, CHST11, CDKN2C, PAX5, PIGN, LIN54, RBM48, IGF2BP2, CHAC2, CPEB2, WNK1, CCPG1, FBXL5, FBXW4, TNFAIP8, NHLRC3, CUL1,
APBB1IP, KLRC4-KLRK1, EDEM1, DEPDC1B, ELF1, KCNQ5, HNRNPU, CNOT6L, PPP1CB, RCBTB2, SAP30, CGGBP1, USP13, RBBP8, PAN3, FLT3, NUP88, POLR3G, MTDH, BCL2, SERINC5, PTEN, ERLEC1, PRMT3, MYCBP2,
RBM12B, RB1CC1, ADK, KRAS, MTREX, ARHGEF6, ESCO1, SCLT1, LPAR6, SDHAF3, NAA38, MEF2C, ZFHX3, REST, ASB3, TICRR, BTG1, TTPA, FCHSD2, BAG2, PTDSS1, GABPA, PELI1, ESYT2, DDB2,
PSMG1, AP3S1, REV3L, KCMF1, STAG2, PMAIP1, EMB, TCF12, RNF168, SLC22A16, MAD2L1, SLTM, HNRNPK, PDIA4, SCML4, TMEM243, N4BP2, PAPOLA, CTAGE6, ARL6IP5, KIAA1958, REEP3, TIFA, RCSD1, PITPNC1,
ARID4A, OTUD4, FBXO11, LPXN, MAN2A1, RHOBTB3, TRIM24, PPAT, LMNB1, JMJD1C, HNRNPR, ELOVL5, USP33, ARID1B, XBP1, RASSF1, NOCT, HECTD1, CENPP, IPMK, ST8SIA4, CCN2, ATP8A1, CISD1, HIPK3,
RPAIN, IRF2, WBP4, BCL11A, UVRAG, WEE1, TRAPPC8, PPP3R1, CTAGE9, SPATS2L, DUSP22, POLR1F, ZHX2, MEIS1, WDR76, EZH2, SPEN, GALNT2, PROSER1, MIA2, CDK6, ITM2B, DUSP1, GOLIM4, BBX,
ARID5B, VGLL4, DNAJB9, NRP1, FBXL4, NSMCE3, EBF1, CTCF, SYPL1, MLLT11, LNPEP, SYT1, LSM14A, ST7L, RRAGA, RNF19A, PPP4R3A, PRKCE, UCK2, SLAIN2, GUCY1A1, MTO1, PPP4R3B, KIF11, CDC42SE2,
LMBRD2, MGST2, HIVEP2, MAT2B, CLEC14A, SQLE, HMGB1, JKAMP, GPBP1, LAMP5, FAF1, ZBED5, KMT2E, RNF220, PIK3CA, UBN2, SPTBN1, ERO1A, UBE2H, IGF2BP3, PCDHGC3, TMEM64, MIDEAS, PBX3, CCNE2,
PLD1, PSMA1, SPRY2, RSBN1, SRP54, SCAF11, DCAF6, CDKN1B, CYFIP1, FNBP4, FOXP1, RUNX1, AEBP2, MINDY2, APIP, FRY, ATG12, USP38, RESF1, KLRK1, ZBTB10, HLX, SESTD1, MYB, UBE2J1,
PGRMC2, DNM1L, DRAM2, ARID2, GIN1, RHOH, PDE4DIP, ZC3H12C, RBM26, IRF2BP2, VPS13A, NIN, VPS13B, PAICS, TBC1D14, HSPD1, CTAGE15, ZCCHC7, CAND1, ABCE1, RO60, CCND3, PALM2AKAP2, ABHD17B, CNST,
PPP3CC, SENP6, GOLPH3, KRIT1, LYPLA1, MSL2, ADAM17, APOLD1, ATL2, KDM6A, EBAG9, SMAD9, SLC1A4, SOX4, ARID4B, GPR150, AFF4, ETS2, RAP2B, UBASH3B, TM9SF3, LRIG1, EPM2AIP1, TTBK2, DR1,
PRSS12, FAM78A, ASPH, VAV3, MND1, ZCCHC8, GPR75-ASB3, CITED2, SLC25A40, ERG, TOPORS, DAD1, E2F8, EXOSC8, NAA15, AMOTL1, HOXA7, PRDM2, MPC2, TRAF3IP2, PPP2R5C, RANBP9, L3HYPDH, ETNK1, WIPF1,
PPA2, SYK, USP1, MAML3, RAPGEF6, GAB4, TFB2M, LMO4, TMEM41B, GPCPD1, PXT1, HHEX, SSBP2, LYN, MCL1, SPIN1, CREB3L2, MBNL1, FDFT1, CARNMT1, CTAGE8, LRR1, DHX29, TRIM25, SLFN11,
PDPN, IKZF2, AASDHPPT, DECR1, CPSF6, ZBTB35, DICER1, MEX3C, MBNL3, GABPB1, ZC3HAV1, MED13L, TSHZ1, LRRFIP2, ATRNL1, MAPK14, HOXA10, TMEM123, UHRF2, PCNX4, STIM2, PHC3, TFRC, SMAP2, DYRK1A,
CASP8, ALG5, CTBP2, NEGR1, SERBP1, PPP1R12A, TOP2B, FMNL2, ETV6, PPP2R5A, TTC39C, VWA8, RELCH, TMPO, PNP, CDC42SE1, CCNJ, ZFX, ATXN1, ERBIN, RMI1, RASSF3, TOMM70, MCFD2, FKBP5,
ZFP91, RASSF5, NOL8, PDS5A, FBXO5, MEF2A, NR3C1, GALNT7, PICALM, STK38, SLC12A2, MAPK6, FGD6, FNDC3A, SMC2, PCNP, PTGER4, ATP2A2, CLASP1, ATP5PF, ATP11B, ARPP21, CDK14, TBC1D5, STK17B,
MAP3K20, TGFBR2, SETD5, TUBA1B, GAB2, TCEA1, BCL7A, HADH, DGKD, FEM1C, AFF1, DEPDC1, MPZL1, SMC4, NCAPG, CAMK2D, NRIP1, HSPE1, HIF1A, LDLRAD4, DNAJB6, TWIST1, NUDT3, TTC7A, PHIP,
WDR33, PROM1, HMGB2, LAPTM4A, ATXN7L1, NDUFC1, CYTIP, GLRX5, HP1BP3, CDC50A, RUNX2, MTERF3, HMGN3, FUT4, LEPROTL1, MID1IP1, DIS3L, USP47, MRPS30, PSMC2, BICD1, ITGA4, CTAGE4, PDHX, PELI2,
SLFN13, PDS5B, NEK7, MIS18BP1, ARL5B, PTPRR, SUPT3H, FGF9, BAHCC1, VCPIP1, DMTF1, KDM1A

Study: PMC3607232
